Organism: Homo sapiens
Source: DSigDB
Evidence: PubChem bioassay activity

Targets (8):
- IL1B (interleukin 1 beta)
- CFTR (CF transmembrane conductance regulator)
- ESR1 (estrogen receptor 1): Potency 3.7578 uM
- AR (androgen receptor): Ratio Potency (uM) 0.0102642 uM; Potency 0.0141 uM; Potency 0.0213 uM; Ratio Potency (uM) 0.0230141 uM
- HIF1A (hypoxia inducible factor 1 subunit alpha): Potency 0.1995 uM
- NR3C1 (nuclear receptor subfamily 3 group C member 1): Ratio Potency (uM) 0.0393239 uM; Potency 0.0674 uM; Ratio Potency (uM) 0.0785828 uM; Potency 0.0794 uM
- NFE2L2 (NFE2 like bZIP transcription factor 2): Potency 0.0291 uM; Potency 0.0731 uM; Potency 0.1636 uM; Potency 0.206 uM
- NFKB1 (nuclear factor kappa B subunit 1): Potency 0.0141 uM

Compound: hydrocortisone
